# ribosomal subunit

Organism: Bos taurus
Source: Gene Ontology annotations
Aspect: cellular component
Evidence codes: IEA electronic annotation

Either of the two subunits of a ribosome: the ribosomal large subunit or the ribosomal small subunit.

Genes annotated directly: part of, IEA (5):
A0A3Q1LST0, A0AAA9TZ22, LOC101903301, MRPL23, RPL15

Further genes annotated to more specific terms (248):
A0A0A0MPA4, A0A3Q1LKR0, A0A3Q1LNR2, A0A3Q1LNV2, A0A3Q1LP69, A0A3Q1LQD0, A0A3Q1LRX4, A0A3Q1LS99, A0A3Q1LVC3, A0A3Q1LWC9, A0A3Q1LX62, A0A3Q1LZ14, A0A3Q1M4M0, A0A3Q1M547, A0A3Q1M695, A0A3Q1MB96, A0A3Q1MBQ4, A0A3Q1MFH1, A0A3Q1MN57, A0A3Q1MP79, A0A3Q1MTI8, A0A452DJ23, A0AAA9RVX2, A0AAA9SVG2, A0AAA9T1N2,
A0AAA9T6K1, A0AAA9T879, A0AAF6YTE4, A0AAF6Z153, A0ABI0NL64, A0ABI0NNG6, A0ABI0NP59, A0ABI0NS48, A0ABI0NU00, A0ABI0NW65, A0ABI0P6I3, DAP3, DHX29, E1B7A8, E1B8G4, E1B8L7, E1B983, E1BAT6, E1BE42, E1BEQ3, E1BF33, E1BFM3, E1BFX3, E1BGR6, E1BGR7,
E1BHA5, E1BHM9, E1BLY1, F1MDX5, F1MG09, F1MH76, F1MHJ6, F1MJ14, F1MJH2, F1MM67, F1MQJ8, F1MR01, F1MUM6, F1N0W3, F1N3R2, F1N7A3, FAU, G3MWX5, G3MX45, G3MXR3, G3MXR5, G3MYE2, G3N0K3, G3N0T8, G3N1F5,
G3N206, G3N267, G3N288, G3N2H8, G3N2R1, G3X7N2, LARP4, LOC100336029, LOC101902561, LOC101906221, LOC101906914, LOC107132395, LOC107132672, LOC132344312, LOC132344467, LOC511302, LOC619131, LOC781576, METTL17, MRPL1, MRPL10, MRPL11, MRPL12, MRPL13, MRPL14,
MRPL15, MRPL16, MRPL17, MRPL18, MRPL19, MRPL2, MRPL20, MRPL21, MRPL22, MRPL24, MRPL27, MRPL28, MRPL3, MRPL30, MRPL32, MRPL33, MRPL34, MRPL37, MRPL38, MRPL39, MRPL4, MRPL40, MRPL41, MRPL42, MRPL43,
MRPL44, MRPL45, MRPL46, MRPL47, MRPL48, MRPL49, MRPL50, MRPL51, MRPL52, MRPL53, MRPL54, MRPL55, MRPL57, MRPL58, MRPL9, MRPS10, MRPS11, MRPS12, MRPS14, MRPS15, MRPS16, MRPS17, MRPS18A, MRPS18B, MRPS18C,
MRPS2, MRPS21, MRPS22, MRPS23, MRPS24, MRPS25, MRPS26, MRPS27, MRPS28, MRPS30, MRPS31, MRPS33, MRPS34, MRPS35, MRPS5, MRPS6, MRPS7, MRPS9, NPAS2, RPL10, RPL10A, RPL10L, RPL11, RPL12, RPL13,
RPL13A, RPL14, RPL17, RPL18, RPL18A, RPL19, RPL21, RPL22, RPL23, RPL23A, RPL24, RPL26, RPL26L1, RPL27, RPL27A, RPL28, RPL29, RPL3, RPL30, RPL31, RPL32, RPL34, RPL35, RPL35A, RPL36,
RPL36A, RPL37, RPL37A, RPL38, RPL39, RPL3L, RPL4, RPL5, RPL6, RPL7, RPL7A, RPL8, RPL9, RPLP0, RPLP1, RPLP2, RPS10, RPS11, RPS12, RPS13, RPS14, RPS15, RPS15A, RPS16, RPS17,
RPS18, RPS19, RPS2, RPS20, RPS21, RPS23, RPS24, RPS25, RPS26, RPS27, RPS27L, RPS28, RPS29, RPS3, RPS3A, RPS4X, RPS5, RPS6, RPS7, RPS8, RPS9, RPSA, UBA52

Identifier: GO:0044391
Parent terms: is a ribonucleoprotein complex; part of ribosome
Child terms with annotated genes: large ribosomal subunit (153); small ribosomal subunit (100)
